myostatin-related muscle hypertrophy
Xenopus tropicalis, Alliance of Genome Resources disease annotations

A muscle tissue disease characterized by increased muscle bulk and strength that has material basis in homozygous mutation in the MSTN gene on chromosome 2q32.2.

Identifier: DOID:0111072
Synonyms: MSLHP; MSTN-RELATED CONDITION; muscle hypertrophy syndrome
Parent terms: is a muscle tissue disease; is a Hypertrophy
Evidence codes: IEA electronic annotation

Associated genes (2):
- mstn (myostatin, gene 1): implicated via orthology, IEA based on MSTN (Hsa), Mstn (Mmu)
- mstn.2 (myostatin, gene 2): implicated via orthology, IEA based on MSTN (Hsa), Mstn (Mmu)
